Organism: Sus scrofa
Source: Gene Ontology annotations
Aspect: biological process
Evidence codes: IEA electronic annotation

Genes annotated directly (3):
- DSC1 (desmocollin 1): involved in, IEA
- DSP (desmoplakin): involved in, IEA
- PKP1 (plakophilin 1): involved in, IEA

GO term: desmosome maintenance
The maintenance of a desmosome. A desmosome is a patch-like intercellular junctions found in vertebrate tissues, consisting of parallel zones of two cell membranes, separated by an interspace of 25-35 nm, and having dense fibrillar plaques in the subjacent cytoplasm.
Identifier: GO:0002160
Parent terms: is a desmosome organization; is a cell-cell junction maintenance
